Disease: primary hyperoxaluria
Species: Mus musculus
Database: Alliance of Genome Resources disease annotations
Description: A carbohydrate metabolic disorder characterized by impaired glyoxylate metabolism resulting in accumulation of oxalate throughout the body typically manifesting as kidney and bladder stones.
Identifier: DOID:2977
Synonyms: primary hyperoxalurias; primary oxalosis; primary oxaluria; primary oxalurias
Parent terms: is a carbohydrate metabolic disorder; is a Hyperoxaluria
Child terms with annotated genes: primary hyperoxaluria type 1 (1); primary hyperoxaluria type 2 (1); primary hyperoxaluria type 3 (1)
Evidence codes: IEA electronic annotation; TAS traceable author statement

Associated genes (3):
- Agxt (alanine-glyoxylate aminotransferase): implicated via orthology, IEA based on AGX1 (Sce)
- Grhpr (glyoxylate reductase/hydroxypyruvate reductase): implicated via orthology, IEA based on GRHPR (Hsa)
- Hoga1 (4-hydroxy-2-oxoglutarate aldolase 1): implicated, TAS (Hoga1<tm2a(KOMP)Wtsi>) PMID:26428388
